METTL7A
Homo sapiens, miEAA, miRTarBase mature

microRNAs (54):
- hsa-miR-10a-5p
- hsa-miR-10b-5p
- hsa-miR-124-3p
- hsa-miR-1288-5p
- hsa-miR-138-1-3p
- hsa-miR-146a-5p
- hsa-miR-146b-5p
- hsa-miR-155-5p
- hsa-miR-1910-3p
- hsa-miR-200a-5p
- hsa-miR-200b-5p
- hsa-miR-208a-3p
- hsa-miR-208b-3p
- hsa-miR-3190-5p
- hsa-miR-320a-3p
- hsa-miR-339-5p
- hsa-miR-3606-5p
- hsa-miR-3622a-3p
- hsa-miR-3622b-3p
- hsa-miR-3672
- hsa-miR-3682-5p
- hsa-miR-3926
- hsa-miR-4287
- hsa-miR-4421
- hsa-miR-4432
- hsa-miR-4469
- hsa-miR-4514
- hsa-miR-4684-5p
- hsa-miR-4685-3p
- hsa-miR-4692
- hsa-miR-4786-5p
- hsa-miR-499a-5p
- hsa-miR-544b
- hsa-miR-548s
- hsa-miR-5699-3p
- hsa-miR-580-3p
- hsa-miR-589-5p
- hsa-miR-593-3p
- hsa-miR-6073
- hsa-miR-6511a-5p
- hsa-miR-6726-3p
- hsa-miR-6732-3p
- hsa-miR-6765-3p
- hsa-miR-6818-3p
- hsa-miR-6849-3p
- hsa-miR-6864-3p
- hsa-miR-6867-3p
- hsa-miR-6895-3p
- hsa-miR-7113-3p
- hsa-miR-7153-5p
- hsa-miR-7162-3p
- hsa-miR-769-5p
- hsa-miR-8087
- hsa-miR-873-5p
